microRNA set: cellular response to mechanical stimulus (GO:0071260)
Species: Mus musculus
Database: miEAA, GO Annotations indirect mature

microRNAs (105):
mmu-let-7b-5p, mmu-miR-3964, mmu-miR-30e-5p, mmu-miR-149-5p, mmu-miR-9-5p, mmu-miR-19b-3p, mmu-miR-3074-2-3p, mmu-miR-155-5p, mmu-miR-466o-3p, mmu-miR-1192, mmu-miR-709, mmu-miR-10b-5p, mmu-miR-342-5p, mmu-miR-342-3p, mmu-miR-466q, mmu-miR-344g-3p, mmu-miR-185-5p, mmu-miR-691, mmu-miR-425-5p, mmu-miR-340-5p, mmu-miR-466l-5p, mmu-miR-203-3p, mmu-miR-214-3p, mmu-let-7e-5p, mmu-miR-202-5p,
mmu-miR-374b-5p, mmu-miR-669e-5p, mmu-miR-154-5p, mmu-miR-292a-5p, mmu-miR-24-3p, mmu-miR-466d-5p, mmu-miR-129-5p, mmu-miR-431-5p, mmu-miR-712-5p, mmu-miR-466f-3p, mmu-miR-3079-5p, mmu-miR-344e-3p, mmu-miR-26a-5p, mmu-miR-532-5p, mmu-miR-145a-5p, mmu-miR-677-5p, mmu-miR-199a-3p, mmu-miR-10a-5p, mmu-miR-205-5p, mmu-miR-200a-3p, mmu-miR-7b-5p, mmu-miR-485-5p, mmu-miR-339-5p, mmu-miR-17-5p, mmu-miR-150-5p,
mmu-miR-466i-3p, mmu-miR-541-5p, mmu-miR-574-5p, mmu-miR-202-3p, mmu-miR-680, mmu-miR-203-5p, mmu-miR-29b-1-5p, mmu-miR-344-3p, mmu-miR-142a-5p, mmu-miR-140-5p, mmu-miR-760-3p, mmu-miR-1950, mmu-miR-369-3p, mmu-miR-29a-3p, mmu-miR-3074-5p, mmu-miR-410-3p, mmu-miR-690, mmu-miR-669c-3p, mmu-miR-200b-3p, mmu-miR-297a-5p, mmu-miR-3470a, mmu-miR-29b-3p, mmu-miR-343, mmu-miR-182-5p, mmu-miR-3473c,
mmu-miR-511-5p, mmu-miR-124-5p, mmu-miR-879-5p, mmu-miR-362-3p, mmu-miR-377-3p, mmu-miR-466k, mmu-miR-669f-3p, mmu-miR-290a-5p, mmu-miR-324-3p, mmu-miR-329-3p, mmu-miR-466m-3p, mmu-miR-223-3p, mmu-miR-15a-5p, mmu-miR-1933-3p, mmu-miR-200c-3p, mmu-miR-434-3p, mmu-miR-1962, mmu-miR-466i-5p, mmu-miR-467f, mmu-miR-495-3p, mmu-miR-298-5p, mmu-miR-181a-5p, mmu-miR-335-3p, mmu-miR-706, mmu-miR-450b-5p,
mmu-miR-301b-3p, mmu-miR-124-3p, mmu-miR-101a-3p, mmu-miR-429-3p, mmu-miR-344d-3p
